Gene set: Blood-memory B Cell
Species: Homo sapiens
Database: Enrichr library Tabula Sapiens
Set type: marker genes of a cell type
Resource: https://tabula-sapiens-portal.ds.czbiohub.org/

Genes (100):
RPS20 RPL18A HLA-B MT-CO2 HBA2 CD74 RPL13A RPS7 TMSB10 RPL6 HLA-DRA RPS15A RPS3A CD52 EIF1 B2M RPL35 RPS26 MT-CYB RPS27 RPS4X RPL10A RPS2 RPL12 FTL
RPL18 RPL36 RPSA BTG1 RPS10 RPS5 RPLP2 RPS27A MT-ND4 RPL34 RPS18 RPL23A RPS19 RPL38 RPL14 RPL11 RPL39 RPL3 TXNIP RPL29 RPS15 RPL4 MT-ND2 RPS9 RPL41
RPL5 RPL28 RPS24 RPS21 RPS23 JUND NACA RPL37 RPS3 RPS25 RPS13 RPL21 RPL35A RPL22 EEF1A1 MT-CO1 PTMA RPLP1 MT-ND5 MT-ATP6 RPL27 RPS16 MT-ND3 RPL9 RPL15
RPL7A RPS11 UBA52 RPS29 EEF1B2 RACK1 TMSB4X RPL32 RPLP0 CD79A H3-3B RPS14 RPL19 RPS6 RPL27A RPS28 RPL26 TPT1 RPL8 RPL37A MT-ND1 MT-CO3 RPS8 RPL30 FAU
